NUDT10 (Homo sapiens): relations recorded in curated interaction databases

NUDT10 interacts with BCAR1 (BioGRID) [PMID 33001583]; DDRGK1 (BioGRID) [PMID 32807901]; DUSP19 (BioGRID) [PMID 27432908]; DUSP4 (BioGRID) [PMID 27432908]; DUSP9 (BioGRID) [PMID 27432908]; HNRNPLL (BioGRID) [PMID 33961781]; HSF2BP (IntAct/BioGRID) [PMID 32296183]; HSPA8 (BioGRID) [PMID 32687490]; MTUS2 (IntAct/BioGRID) [PMID 25416956]; NUDT3 (BioGRID) [PMID 33961781]; NUDT4 (BioGRID) [PMID 33961781]; PDLIM7 (IntAct/BioGRID) [PMID 32296183]; RASSF1 (IntAct/HPRD) [PMID 16169070]; REL (IntAct/BioGRID) [PMID 32296183]; RNASEH2C (BioGRID) [PMID 33961781]; SNAPC5 (IntAct/BioGRID) [PMID 25416956]; TCF4 (IntAct/BioGRID) [PMID 25416956]; TRIM67 (BioGRID) [PMID 36215168]; TRIM8 (IntAct/BioGRID) [PMID 32296183]; ZMYM6 (BioGRID) [PMID 33961781].